Gene set: AHP1
Organism: Saccharomyces cerevisiae
Source: YeastEnrichr library PPI Hubs BioGRID 2018
Set type: interaction partners of the named gene

Genes (58):
- AHP1 (thioredoxin peroxidase AHP1)
- BFR1 (Bfr1p)
- BNI1 (formin BNI1)
- BRE5 (Bre5p)
- CAD1 (Cad1p)
- CIN4 (Arf family GTPase CIN4)
- CKA1 (casein kinase 2 catalytic subunit CKA1)
- CKS1 (cyclin-dependent protein kinase regulatory subunit CKS1)
- DHH1 (DExD/H-box ATP-dependent RNA helicase DHH1)
- ESC1 (Esc1p)
- GAL4 (galactose-responsive transcription factor GAL4)
- GLC7 (type 1 serine/threonine-protein phosphatase catalytic subunit GLC7)
- GPD2 (glycerol-3-phosphate dehydrogenase (NAD(+)) GPD2)
- HAT1 (histone acetyltransferase catalytic subunit HAT1)
- HOG1 (mitogen-activated protein kinase HOG1)
- HSP104 (chaperone ATPase HSP104)
- IXR1 (DNA-binding transcription repressor IXR1)
- LIF1 (Lif1p)
- MGT1 (methylated-DNA--protein-cysteine methyltransferase)
- MMS22 (Mms22p)
- NAB2 (mRNA-binding protein NAB2)
- NRD1 (Nrd1 complex RNA-binding subunit)
- PAT1 (deadenylation-dependent mRNA-decapping factor PAT1)
- PUF2 (Puf2p)
- PUF3 (mRNA-binding protein PUF3)
- PXA1 (ATP-binding cassette long-chain fatty acid transporter PXA1)
- PXA2 (ATP-binding cassette long-chain fatty acid transporter PXA2)
- RFA2 (Rfa2p)
- RLP7 (Rlp7p)
- RPB2 (DNA-directed RNA polymerase II core subunit RPB2)
- RPC82 (DNA-directed RNA polymerase III subunit C82)
- RPN10 (proteasome regulatory particle base subunit RPN10)
- RPN11 (proteasome regulatory particle lid subunit RPN11)
- RPP0 (60S ribosomal protein uL10 RPP0)
- RVB2 (RuvB family ATP-dependent DNA helicase reptin)
- SAM50 (SAM complex subunit SAM50)
- SBP1 (Sbp1p)
- SEN1 (DNA/RNA helicase SEN1)
- SEN15 (Sen15p)
- SLF1 (Slf1p)
- SLX4 (Slx4p)
- SPO12 (Spo12p)
- SRO9 (Sro9p)
- SSB2 (Hsp70 family ATPase SSB2)
- SUP35 (translation termination factor GTPase eRF3)
- TOM1 (E3 ubiquitin-protein ligase TOM1)
- TPM1 (tropomyosin TPM1)
- TRX1 (thioredoxin TRX1)
- TRX2 (thioredoxin TRX2)
- UBC7 (E2 ubiquitin-conjugating protein UBC7)
- UBP13 (ubiquitin-specific protease UBP13)
- UBP3 (mRNA-binding ubiquitin-specific protease UBP3)
- ULP1 (SUMO protease ULP1)
- ULP2 (SUMO protease ULP2)
- URM1 (ubiquitin-related modifier URM1)
- XRS2 (Xrs2p)
- YAK1 (serine/threonine protein kinase YAK1)
- YCK1 (serine/threonine protein kinase YCK1)
